GO term: positive regulation of skeletal muscle cell differentiation
Species: Mus musculus
Database: Gene Ontology annotations
Description: Any process that activates or increases the frequency, rate or extent of skeletal muscle cell differentiation.
Identifier: GO:2001016
Parent terms: is a positive regulation of cell differentiation; is a regulation of skeletal muscle cell differentiation
Regulates: positively regulates skeletal muscle cell differentiation
Child terms with annotated genes: positive regulation of skeletal muscle satellite cell differentiation (2); positive regulation of skeletal muscle fiber differentiation (3)
Aspect: biological process
Evidence codes: IEP expression pattern; IMP mutant phenotype; ISO sequence orthology

Genes annotated directly (4):
- Gpc1 (glypican 1): involved in, IEP PMID:20100867
- Bmal1 (basic helix-loop-helix ARNT like 1): involved in, IMP PMID:23525013
- Mef2c (myocyte enhancer factor 2C): involved in, ISO
- Mir675 (microRNA 675): acts upstream of or within, IMP PMID:24532688

Further genes annotated to more specific terms (5):
- Cyp26b1 (cytochrome P450, family 26, subfamily b, polypeptide 1)
- Kat8 (K(lysine) acetyltransferase 8)
- Mcub (mitochondrial calcium uniporter dominant negative beta subunit)
- Rbm24 (RNA binding motif protein 24)
- Tbx1 (T-box 1)
